megakaryoblast
Homo sapiens, Harmonizome dataset TISSUES Text-mining Tissue Protein Expression Evidence Scores

The earliest cytologically identifiable precursor in the thrombocytic series, a large cell that matures to form a promegakaryocyte. (BRENDA Tissue and Enzyme Source Ontology, BTO_0001164)

Set type: tissue
Association: protein-tissue associations from automated text-mining of biomedical literature
Measurement: association by text-mining

Genes (1198):
ITGA2B, ITGB3, MRTFA, THPO, MPL, IL3, GP1BA, CD34, RBM15, CD33, MPO, PF4, CD7, NFE2, CSF2, PPBP, DUSP14, MRTFB, SETD2, F2R, GNAZ, JAK2, HLA-DPA1, ZFTA, IL9,
F8, RBM6, SRF, VWF, CD36, RUNX1, EVPL, GATA1, EPO, PBXIP1, SETD1B, PDGFB, PGM1, BCR, THBD, HBG2, MYOCD, TGFB1, IL11, EPOR, JAK3, GATA2, SMARCAD1, LAIR1, TUBB1,
MLLT10, PRM3, GP6, SCARB2, KITLG, MMRN1, SCAI, TPCN2, GP9, ACHE, PTGIR, HEMGN, FUT4, PTGS1, WDR76, NBEAL2, CSF2RA, SCARB1, IL6, LONP1, FLT3, P2RX1, ACIN1, MLLT3, CDC6,
ITGA2, TIE1, ACP3, TYK2, FER, AGO2, NUDC, TAL1, ANXA8, CD151, ST18, MS4A3, RAB3B, ATL2, OPRK1, ZFPM1, CSK, RAP1B, CXCL12, MYL9, GYPC, MYL11, ETS2, CD19, FAAH,
FN1, PTK2B, ETV6, VIPAS39, RAC2, HEXIM1, VPS33B, CHL1, CD38, TPCN1, SRC, MAFG, SCIN, TUBB, NCAM1, P2RY2, PBX1, SEBOX, MYH9, PLK3, FCGR2A, RAB27B, ASAH2, DYRK1A, FERMT3,
MATK, CIB1, GYPE, RALGDS, SELP, ATP2B4, MIR10A, CPB2, CD109, MYB, LYZ, F5, RPS6KA3, F3, DLC1, CD63, F2, TLN1, CASP5, RAB1A, LYN, GP5, TFAP2A, NUP214, TBXA2R,
CDT1, CD9, ACVR2B, HBA1, KIT, HADHB, TBXAS1, SLC7A13, TRPC1, TNF, ALAS2, HBA2, COX5A, ALB, VASP, RAP1GAP, GFI1B, FTL, PTGDS, ADAMTS13, RGS18, DEK, IL6R, RYK, PTPN11,
CD22, CSF3, CCND3, FTH1, IL1A, CNTN6, MIR10B, CLEC1B, RETREG1, SH2B3, SUMO1, SUMO3, CDKN2C, GATA5, PLCG2, NAAA, POU2F3, ATP2A3, DNM2, RAP1A, PTPRU, EPB41, SYK, GMNN, ALPP,
ALPG, ALPL, SERPINC1, AKT1, TRPC4, DLK1, CD40LG, RAB8A, ZNF85, PRAME, SUMO2, MST1, PLG, HNRNPU, RAB27A, WAS, PTK2, PTPN6, THBS1, SERPINB9, ESAM, TREML1, ITGA5, LGALS8, CD4,
CDA, PROS1, SERPINE1, ANXA5, TFPI, CYGB, NFYA, FYN, F10, ITGAM, IL1B, F7, PLEK, PLAT, CRP, RASGRP2, ANKRD26, F13A1, PCLAF, GOT1, LCP2, IFNA1, STAT3, GOT2, SPTA1,
MASTL, TP53I3, SERPINF2, SRGN, ORAI1, FGF2, YWHAQ, VEGFA, MX2, IFNA2, PIGA, FBL, RARS1, PLA2G1B, VAV1, ITGB2, CD177, GP1BB, CTTN, HP, SELPLG, F12, ITGA4, TRPC6, ASH2L,
FBLL1, HPSE2, MAOB, CYP2C19, CBS, CD79A, ZNF185, STIM1, ZMAT3, F9, PEAR1, FGF4, BCL2L1, SELE, PF4V1, VIPR1, VCL, ICAM1, GUCY2C, NPR1, TF, RANBP10, SRRM1, LAT, SLC6A4,
IFNGR2, P2RY6, ALOX12, GMPS, FLNA, P2RY12, PROM1, FGF1, INPP5A, PLCG1, GNAQ, VCAM1, KNG1, SELL, THY1, LAMA4, PHLDA3, C5AR1, MSLN, RAP2B, APOH, RPS14, INS, PDE6B, STAT1,
F13B, CALM1, CALM3, MAMDC4, CALM2, PTPN3, HPR, RAC3, SULT1A4, PTH, RAC1, PLA2G2A, NOS3, GGT1, ADCY2, SOD2, SPARC, GRB2, ACE, SULT1A1, ELANE, ITGAL, CTSG, CCNB1, CASP3,
HLA-C, PTGS2, RRBP1, TFRC, PLA2G4A, DNAH8, GPX1, MAOA, MYLK, HLA-A, CSF1, PCNA, AUP1, CRKL, GPX4, MUC15, GPX5, MGAM, TET2, GBA1, CAT, CD40, MTHFR, MBTPS1, CR1,
SRRM2, CLPS, GSN, CBFA2T3, PDE3A, CCL3, ATP12A, ATP4A, MAF, MAEA, LRP8, PRR4, ASXL1, PSMA7, B2M, GNLY, RGMA, GYPA, FLT1, SERPIND1, APOE, CXCL8, BUB1, JAK1, RABGAP1L,
CCNB2, CD68, CKS1B, APOB, PTPN1, KAT5, MYH10, CALR, PTPRD, HRAS, RHOB, TP53, TRIM37, ABO, TGFB2, PGF, CTSA, CXCR4, HRG, CIB3, TNFRSF11B, CD55, CD226, SPP1, P4HB,
KLKB1, ITPR3, HADHA, FCGR1A, WDR1, RASD1, GUSB, PPIG, F11, IFNL3, RASA1, ITGA6, NT5E, CDH5, ALOX5, DECR1, CHIT1, GNA15, HOXB4, USF1, SERPINE2, GNA11, AFP, HPSE, CCL2,
CBL, ETS1, ACTN1, ITPR1, MEIS1, RPS6KA1, MTOR, GLB1, PTPN9, CD47, F11R, P2RY1, TSPO, SUCNR1, BCHE, PTPRC, KLF1, ADRA2A, SEPTIN5, PDGFRB, MMP9, MARK3, ADA, IGF1, GPX2,
NPM1, FURIN, THOP1, DCK, CD59, GGT2P, LRRC32, PDE5A, ABL1, BTK, PCSK6, LPO, PSMG3, CADM1, MPI, COG2, C4A, FGR, PFKP, REN, KDR, HCK, ENTPD1, HPS1, IRAG1,
PFN1, DAB2, IL4, G6PD, IL2, PDPN, RASGRP1, TRPC3, MT2A, RHD, PIK3C2A, PFN4, TYMP, FUT8, GTPBP6, FDPS, L3MBTL1, MCFD2, TMX3, PON1, RHCE, CSN1S1, LARS1, SMIM3, SERPINA4,
NR0B1, CCL5, LOX, SSB, LMO2, GSTA1, TPM1, PTAFR, ANO6, CD5, CTSC, PFN2, RAP2C, GSTA3, ICAM2, PLAU, MMP2, APOA1, RBMS1, GSTA4, GSTA2, CDC42, CD46, ITPA, LTF,
PHF12, PFKM, TNNT2, C3, SPN, ENTPD3, TLR4, C1S, AK2, LPCAT2, APP, LAMP1, JUN, VAMP8, GAB2, CFH, ITGB8, PROC, C1QBP, TESC, LY6G6E, PROCR, EDN1, JAM3, RAB32,
FCER2, ITGB6, IDH1, ENTPD8, EMILIN1, PLA2G10, S1PR2, DBH, ITGB7, SNAP23, LPAR5, S1PR4, CCND1, PTGIS, ITGAV, CAST, OLR1, AZU1, CP, COL18A1, LRPAP1, GAS6, TXNDC9, PTPN12, PDGFA,
AVP, RCOR3, RASA3, ASRGL1, MIR223, PLA2G7, TSR2, LDLR, GALNT8, SERPING1, MYLK3, PTPN2, ENPP2, SLC18A2, LEP, AP3B1, CD44, ABAT, CSNK2B, COMT, LPA, STX4, IGHV3-30, FLT3LG, F2RL3,
MAPK14, ITGB4, PRKG1, MECOM, UNC13D, TPH1, FGFR3, DNM3, LY6G5C, NPPA, GTSE1, LYVE1, SESN1, IL10, RAB38, IDH2, P2RY11, PPAN-P2RY11, CBLIF, S1PR3, S1PR5, OTOA, AURKB, HMGCR, IL2RA,
SULT1A3, MON2, TSPAN9, HBE1, PSMG4, HPS4, SLC10A2, ADRA2B, ADAM17, TIMP1, LY6G6C, HPS3, ITGB3BP, BDNF, MMP1, NONO, UBA5, IL31RA, SCUBE1, BLOC1S3, CEACAM8, DLL1, NOS2, FYB1, PKLR,
STX2, SAA1, GSR, FEN1, RAP1GAP2, PTGDR, JPH4, GFI1, LTC4S, CRYBG1, POMC, TTLL4, SERPINB1, DRAM1, PRKACG, DGKD, IL4I1, CABIN1, MAFB, KLF10, TSKU, CSF1R, NSF, MGP, PKM,
ANGPT1, CXCL1, MSN, ATXN2L, EXTL3, AKR1B1, CD84, RALA, MCAM, PRNP, BLOC1S6, FCGR2B, ELF4, SERPINA5, ENTPD2, PIK3CG, HTR3A, NR1I2, RAB1B, SNRNP40, VAMP3, S1PR1, SAR1A, CYP2C9, PDIA6,
ARF3, IGLV3-10, INPP5B, MFGE8, TMSB4X, JPT1, HBB, C3AR1, MAFK, IGLV2-8, HSH2D, SLC5A8, SDC1, SDHAF2, ITGB1, RAI14, NFATC2, ADAMTS18, ZNF77, INPP4A, SPI1, EFCAB7, VAMP1, ABCB1, ST8SIA2,
FADS1, NABP1, CAVIN2, LAMP2, PDSS1, MB, LPL, ICAM4, CFP, ADAM10, SERPINA1, HLA-DRB1, BAX, CXCL5, CD24, TAC1, SERPINH1, PIK3CB, A2M, GAPDH, PTPRG, GNB3, GPI, NPRL3, PIGG,
AAAS, IRF6, TLR2, HMOX1, PPARG, USP42, HTR1A, CDAN1, C1GALT1, VAV3, TTR, PCTP, PRDX6, CD69, SEMA4D, TTLL6, HCLS1, CD1E, HK1, LGALS7, GPX3, LIMS1, FAM234A, F2RL2, SP1,
PRODH, RRM2B, LGALS1, RABGGTA, NDUFB9, CXCR2, DEFA1B, MMP14, CPSF4, SUCLG2, ITGAD, APPL1, TRPM1, ICAM3, RPIA, PYGB, EVL, IL11RA, PYGL, ACTG1, TNFRSF1B, IGLV2-14, SNHG12, ARHGEF3, DEFA1,
INPP5D, PYGM, IGLV9-49, AGBL4, MCRIP2, SRI, IFNGR1, BSG, TIFA, PDS5B, SYS1, HOXD11, LCK, DNMT3A, GNAS, MMP3, ANG, MAFF, MAPK1, ABCG4, NDUFA5, FKBP5, HLA-B, CLNS1A, RACGAP1,
PLA1A, LCA10, TPMT, MMP25, CTSD, STAT2, LDHC, RCOR2, PRTN3, AMH, CD58, PTPA, ANGPTL6, IL1RN, BGLAP, SPSB4, OSGEP, MLX, PDE3B, WASF3, E2F6, PSTPIP1, OR4F29, TNNI3, PEX19,
CS, UBE2D2, COL3A1, MMD, ELP1, PELO, APBB1IP, CALD1, UBR1, GOLPH3, FIP1L1, HLA-G, AOC3, CD80, LRG1, PRRC2A, SULT1A2, CA2, ADRB2, PTGER4, NOTCH1, BLOC1S4, SNORD1C, PRELID3B, PSTPIP2,
MCM8, CCL15, SLC17A5, DCN, CTSB, SLC9A1, CYCS, PIDD1, ANGPT2, SST, MGLL, DCBLD2, LDHA, PER1, TOP1, ZYX, FOXG1, ILK, LYST, SERPINB2, EGR1, SRRD, RGS5, TNFSF13B, CALCA,
FBLIM1, RPS23, MAP3K11, SNX20, FKBP4, NDUFA1, STXBP5, HEXD, MYO18A, SLC35D3, RBM8A, TSPAN17, SLC25A16, IL9R, FCGR3A, PTS, RNASE3, UBAP1, ARHGEF12, SERPINB6, GSTM2, CDHR1, RARA, EPHX2, LCAT,
FPR1, PARP1, HPGDS, RASGRP4, C1R, CD53, LIG3, CPB1, ECI1, ADCY7, ECT2, PER2, OSM, NFRKB, PRP4K, HPS5, MAPRE3, CXCR1, PAXBP1, HLA-DRB3, NBPF10, NFAT5, TFF3, STXBP3, TLK1,
CPA6, ZHX2, KRAS, FLNB, AKAP17A, PRCP, PCGF1, LTA4H, RCOR1, SLC43A2, MTMR12, ABCG8, HMGA2, C5, ACAN, FBXL20, PLA2G6, AGTR1, GATA3, CYP2B6, CXCL10, ARHGEF7, BACE1, RPS6KB2, ABCC4,
STAT4, PRKCQ, NBEA, PPT1, TXN, HEXA, IL7, NDP, SIRPA, NANP, PRF1, NALF2, C8B, CAPN2, CLCA4, PGK1, STK4, PPIA, IL18, RBSN, IFNB1, MPIG6B, SPPL2B, NPS, UFM1,
HBD, SLC2A1, PLK2, B3GAT1, UBASH3A, LYL1, GC, CX3CR1, CEPT1, CCR2, CST3, PTPN13, WRN, PSMC1, CNR1, MYOM1, HTR2A, THBS2, PTPRJ, PDIA2, MAP4K5, KCNA3, NME2, NAALAD2, G6PC1,
HSD11B1, PRKD3, SPNS2, CCN2, TP53INP1, PLK4, PPARA, AMY2A, FASLG, PFKL, LPAL2, RGS10, FGB, AXL, IGFBP7, CCL22, CCL13, BHLHE22, ADORA2A, LPAR2, SPHK1, SLC5A7, ANXA2, VEGFC, HPS6,
CLCA2, UNG, AK1, PODXL, DRC11, WT1, PLAUR, COMMD6, NGFR, OPRPN, MATN1, PGAP3, IFITM3, PREB, FERMT2, TFAP2B, CDKN1A, GCG, FGG, NRAS, MAP6, ANXA6, RPE65, PDGFC, KLK4,
SERINC5, TIMP2, NPY, RDX, ROCK1, LIMS3, CREG1, EPHX1, FCGRT, CARMIL1, SERPINB8, RHOD, CA8, ERP44, TNFSF14, ESR1, PPCS, CDK4, LAP3, CAND2, CCR5, CFAP251, EDA, SULT2A1, ELP4,
NPHS1, VPS45, DIO3, MIR145, TPT1, MRAP, DPYD, MN1, SLC35G5, HPGD, ACTA2, CYP3A4, SGK1, ACTB, VPS33A, RALB, CD52, RFC2, IFNA21, CD2, DNMT3B, NGF, TAF1, PRKCA, PDE4A,
PTGES, FOS, POLDIP3, PPP1R12A, KRT83, PLCB2, CYP1A2, CSF3R, ZMYM2, AP2B1, ACKR1, CASP9, CCL17, CSN3, PARP9, RPS19, BACH1, CERK, TRPM7, HRH2, HVCN1, TSPAN1, TRIM33, EFHD2, HSPE1,
UBASH3B, HAND1, GSTM1, STRC, TPI1, STRCP1, APCS, ABCG5, HOXD9, ALLC, LILRA2, GPANK1, SLC4A1, CDKN2D, IFNA17, ADCY8, DNASE1, PDZK1IP1, BIRC5, RNASEH2A, ATP2A1, MIXL1, CD163
